Set: spinocerebellar ataxia type 11(DOID:0050961)
Species: Caenorhabditis elegans
Database: WormEnrichr library Human Diseases from WormBase 2018
Set type: genes linked to a human disease

Genes (12):
ttbk-6, tag-191, M05D6.1, ttbk-7, K06H7.8, ttbk-5, F54H5.2, C56C10.6, F35C11.3, D2045.5, ttbk-4, Y47G6A.13
